Organism: Sus scrofa
Source: Gene Ontology annotations
Aspect: biological process
Further genes annotated only to more specific terms: 309
Evidence codes: IEA electronic annotation

Genes annotated directly: involved in, IEA (5):
ADGRG1, PROX1, PROX2, SALL1, SHH

GO term: tube development
The process whose specific outcome is the progression of a tube over time, from its initial formation to a mature structure. Epithelial and endothelial tubes transport gases, liquids and cells from one site to another and form the basic structure of many organs and tissues including lung and trachea, kidney, the mammary gland, the vascular system and the gastrointestinal and urinary-genital tracts.
Identifier: GO:0035295
Parent terms: is a anatomical structure development; part of multicellular organism development
Child terms with annotated genes: neural tube development (29); respiratory tube development (36); embryonic heart tube development (28); tube morphogenesis (239); metanephric part of ureteric bud development (1); digestive tract development (42); oviduct development (2); semicircular canal development (2); paramesonephric duct development (2); renal tubule development (36); otic vesicle development (1); proximal convoluted tubule segment 2 development (1); collecting duct development (5); mesonephric tubule development (33); metanephric tubule development (9); nephric duct development (5); ureter development (6); seminiferous tubule development (1); epididymis development (2)
